# Vitamin D

Organism: Homo sapiens
Source: Enrichr library PhenGenI Association 2021
Set type: genes mapped to variants associated with a trait
Resource: https://www.ncbi.nlm.nih.gov/gap/phegeni

Genes (56):
- RNU5A-4P (RNA, U5A small nuclear 4, pseudogene)
- MIR1321 (microRNA 1321)
- ZNF646P1 (zinc finger protein 646 pseudogene 1)
- CYB5AP4 (cytochrome b5 type A pseudogene 4)
- WDR44 (WD repeat domain 44)
- PAX3 (paired box 3)
- KRT18P3 (keratin 18 pseudogene 3)
- PRPF19P1 (PRPF19 pseudogene 1)
- INHBA (inhibin subunit beta A)
- C6orf118 (chromosome 6 open reading frame 118)
- PCDH8P1 (protocadherin 8 pseudogene 1)
- MGMT (O-6-methylguanine-DNA methyltransferase)
- RPL23AP28 (ribosomal protein L23a pseudogene 28)
- VDAC1P12 (voltage dependent anion channel 1 pseudogene 12)
- NALF1-IT1 (NALF1 intronic transcript 1)
- ACTBP8 (ACTB pseudogene 8)
- COPB1 (coat protein complex I subunit beta 1)
- NADSYN1 (NAD synthetase 1)
- DIRC3 (disrupted in renal carcinoma 3)
- RRAS2 (RAS related 2)
- ZNF804B (zinc finger protein 804B)
- MIR24-1 (microRNA 24-1)
- SUGCT (succinyl-CoA:glutarate-CoA transferase)
- GC (GC vitamin D binding protein)
- ARL2BPP6 (ARF like GTPase 2 binding protein pseudogene 6)
- FANCC (FA complementation group C)
- BST1 (bone marrow stromal cell antigen 1)
- RNA5SP228 (RNA, 5S ribosomal pseudogene 228)
- STEAP2-AS1 (STEAP2 antisense RNA 1)
- LDHAL6EP (lactate dehydrogenase A like 6E, pseudogene)
- CYP2R1 (cytochrome P450 family 2 subfamily R member 1)
- DPH6-DT (DPH6 divergent transcript)
- CDH7 (cadherin 7)
- NALF1 (NALCN channel auxiliary factor 1)
- EEF1A1P28 (eukaryotic translation elongation factor 1 alpha 1 pseudogene 28)
- RNGTT (RNA guanylyltransferase and 5'-phosphatase)
- BMS1 (BMS1 ribosome biogenesis factor)
- LOC100129620
- KRT40 (keratin 40)
- MIR4510 (microRNA 4510)
- POF1B (POF1B actin binding protein)
- TEX47 (testis expressed 47)
- MTMR4 (myotubularin related protein 4)
- LINC01163 (long independently transcribed non-coding RNA 1163)
- QKI (QKI, KH domain containing RNA binding)
- PDE3B (phosphodiesterase 3B)
- SPRR4 (small proline rich protein 4)
- NPY (neuropeptide Y)
- NELL1 (neural EGFL like 1)
- NIFKP2 (NIFK pseudogene 2)
- RUNX1 (RUNX family transcription factor 1)
- TNP1 (transition protein 1)
- IVL (involucrin)
- KRT25 (keratin 25)
- PTPRD (protein tyrosine phosphatase receptor type D)
- RPL12P43 (ribosomal protein L12 pseudogene 43)
